Organism: Homo sapiens
Source: Harmonizome dataset GO Biological Process Annotations 2023
Set type: biological process
Association: gene-biological process associations from curated gene annotations
Measurement: association by literature curation

Genes (18):
BMP1 BMP2 BMP4 BMPR1B BMPR2 KAT2A MBOAT2 MDK PTHLH SCIN SCX SOX5 SOX6 SOX9 TAPT1 TRPS1 WNT11 ZBTB16

Gene set: regulation of cartilage development
Any process that modulates the rate, frequency, or extent of cartilage development, the process whose specific outcome is the progression of the cartilage over time, from its formation to the mature structure. Cartilage is a connective tissue dominated by extracellular matrix containing collagen type II and large amounts of proteoglycan, particularly chondroitin sulfate. (Gene Ontology, GO_0061035)
Link: http://amigo.geneontology.org/amigo/term/GO_0061035
